# hamartoma

Organism: Homo sapiens
Source: Harmonizome dataset GeneRIF Biological Term Annotations
Set type: biological term
Association: gene-biological term associations from literature-supported statements describing functions of genes
Measurement: association by literature curation

A disordered proliferation of mature tissues that is native to the site of origin - eg, exostoses, nevi and soft tissue hamartomas. Although most hamartomas are benign, some histologic subtypes - eg, neuromuscular hamartoma, may proliferate aggressively such as mesenchymal cystic hamartoma, Sclerosing epithelial hamartoma, Sclerosing metanephric hamartoma. (Human Phenotype Ontology, HP_0010566)

Genes (15):
- LPP (LIM domain containing preferred translocation partner in lipoma)
- NF2 (NF2, moesin-ezrin-radixin like (MERLIN) tumor suppressor)
- AKT1S1 (AKT1 substrate 1)
- GPC3 (glypican 3)
- ABCA4 (ATP binding cassette subfamily A member 4)
- TSC2 (TSC complex subunit 2)
- MALAT1 (metastasis associated lung adenocarcinoma transcript 1)
- AFP (alpha fetoprotein)
- PEG3 (paternally expressed 3)
- PTEN (phosphatase and tensin homolog)
- GLI3 (GLI family zinc finger 3)
- DICER1 (dicer 1, ribonuclease III)
- NF1 (neurofibromin 1)
- GRM1 (glutamate metabotropic receptor 1)
- HMGA2 (high mobility group AT-hook 2)
